Organism: Xenopus laevis
Source: Alliance of Genome Resources disease annotations
Evidence codes: IEA electronic annotation

Associated genes (2):
- abhd5.L (abhydrolase domain containing 5 L homeolog): implicated via orthology, IEA based on ABHD5 (Hsa)
- abhd5.S (abhydrolase domain containing 5 S homeolog): implicated via orthology, IEA based on ABHD5 (Hsa)

Disease: Chanarin-Dorfman syndrome
A lipid storage disease that is characterized by accumulation of triglycerides in the cytoplasm of leukocytes, muscle, liver, fibroblasts, and other tissues.
Identifier: DOID:0050729
Synonyms: ABHD5-RELATED CONDITION; CDS; Chanarin-Dorfman disease; DCS; ichthyosiform erythroderma with leukocyte vacuolation; ichthyotic neutral lipid storage disease
Parent terms: is a autosomal recessive congenital ichthyosis; is a muscular disease; is a lipid storage disease
